# proton-transporting ATP synthase complex assembly

Organism: Dictyostelium discoideum
Source: Gene Ontology annotations
Aspect: biological process
Evidence codes: IEA electronic annotation

The aggregation, arrangement and bonding together of a proton-transporting ATP synthase (also known as F-type ATPase), a two-sector ATPase found in the inner membrane of mitochondria and chloroplasts, and in bacterial plasma membranes.

Genes annotated directly (1):
- atp12 (ATP synthase mitochondrial F1 complex assembly factor 2): involved in, IEA

Further genes annotated to more specific terms (5):
aif, DDB_G0273597, DDB_G0280243, DDB_G0270738, DDB_G0273147

Identifier: GO:0043461
Synonyms: F-type ATPase complex assembly
Parent terms: is a proton-transporting two-sector ATPase complex assembly
Child terms with annotated genes: mitochondrial proton-transporting ATP synthase complex assembly (6)
